negative regulation of hemostasis
Mus musculus, Gene Ontology annotations

Any process that stops, prevents or reduces the frequency, rate or extent of hemostasis.

Identifier: GO:1900047
Synonyms: down regulation of hemostasis; down-regulation of hemostasis; downregulation of hemostasis
Parent terms: is a negative regulation of biological process; is a regulation of hemostasis
Regulates: negatively regulates hemostasis
Child terms with annotated genes: negative regulation of blood coagulation (44)
Aspect: biological process
Evidence codes: IMP mutant phenotype

Genes annotated directly (1):
- Comp (cartilage oligomeric matrix protein): acts upstream of or within, IMP PMID:26045608

Further genes annotated to more specific terms (44):
Anxa5, Sh2b3, Gp1ba, Apoh, Fga, Serpine2, Pdgfb, Klkb1, Kng2, Pdgfra, Apoe, Plg, Adtrp, Cd9, Psg23, Tmx1, Plau, Tmprss6, C1qtnf1, Ceacam1, Vtn, Thbd, Fgb, Gp5, Prkg1,
Tpsab1, F2, Angpt1, Anxa2, Fgg, Serpine1, Prkcd, Proc, Kng1, Ubash3b, F11, Tspan8, Adamts18, Pdgfa, Alox12, Cpb2, F12, Tfpi, Angpt2
